placental microvascular endothelial cell, placenta
Homo sapiens, Human Reference Atlas ASCT+B tables

Located in: villous capillary
Organ: placenta
References: PMID:8804361; https://doi.org/10.1155/2021/6662201; https://doi.org/10.1093/humrep/dem265; https://doi.org/10.1290/1071-2690(2001)037<0408:IOECFH>2.0.CO;2; https://doi.org/10.1093/oxfordjournals.humrep.a136040

Gene markers (5):
VWF, MCAM, RARA, RXRA, ESR2
